# Greasy Coat MP:0003849

Organism: Mus musculus
Source: Enrichr library MGI Mammalian Phenotype Level 4 2024
Set type: genes associated with a phenotype
Resource: http://www.informatics.jax.org/

Genes (15):
- Krt71 (keratin 71)
- Krt31 (keratin 31)
- Edar (ectodysplasin-A receptor)
- Fgf7 (fibroblast growth factor 7)
- Scd1 (stearoyl-Coenzyme A desaturase 1)
- Krt10 (keratin 10)
- Ercc2 (excision repair cross-complementing rodent repair deficiency, complementation group 2)
- Mecp2 (methyl CpG binding protein 2)
- Cyp7a1 (cytochrome P450, family 7, subfamily a, polypeptide 1)
- Gjb6 (gap junction protein, beta 6)
- Clps (colipase, pancreatic)
- Zdhhc21 (zinc finger, DHHC domain containing 21)
- Dsg4 (desmoglein 4)
- Vangl1 (VANGL planar cell polarity 1)
- Ctsl (cathepsin L)
